Organism: Homo sapiens
Source: Enrichr library Cancer Cell Line Encyclopedia
Set type: genes highly expressed in a cancer cell line relative to other lines
Resource: https://portals.broadinstitute.org/ccle/home

Genes (127):
- LOC100272228
- HSD11B1 (hydroxysteroid 11-beta dehydrogenase 1)
- TNFRSF9 (TNF receptor superfamily member 9)
- KLHL4 (kelch like family member 4)
- SNX16 (sorting nexin 16)
- IRAK2 (interleukin 1 receptor associated kinase 2)
- LGALS2 (galectin 2)
- RB1CC1 (RB1 inducible coiled-coil 1)
- LOC100505971
- TMEM68 (transmembrane protein 68)
- ISM1 (isthmin 1)
- PLSCR2 (phospholipid scramblase 2)
- CLSTN3 (calsyntenin 3)
- AMZ1 (archaelysin family metallopeptidase 1)
- UBE2W (ubiquitin conjugating enzyme E2 W)
- NLRP1 (NLR family pyrin domain containing 1)
- ECE1 (endothelin converting enzyme 1)
- LOC285419
- PAPPA2 (pappalysin 2)
- ECSCR (endothelial cell surface expressed chemotaxis and apoptosis regulator)
- KLRC3 (killer cell lectin like receptor C3)
- TNFRSF4 (TNF receptor superfamily member 4)
- PAPLN (papilin, proteoglycan like sulfated glycoprotein)
- CSPP1 (centrosome and spindle pole associated protein 1)
- FOXP2 (forkhead box P2)
- ZNF449 (zinc finger protein 449)
- LRFN5 (leucine rich repeat and fibronectin type III domain containing 5)
- SLC1A7 (solute carrier family 1 member 7)
- HTR1F (5-hydroxytryptamine receptor 1F)
- TLR1 (toll like receptor 1)
- LOC286467
- C8orf44 (chromosome 8 putative open reading frame 44)
- TLR6 (toll like receptor 6)
- HNF1A (HNF1 homeobox A)
- LOC339400
- CST1 (cystatin SN)
- UCN (urocortin)
- TAPBP (TAP binding protein)
- VCAM1 (vascular cell adhesion molecule 1)
- COL24A1 (collagen type XXIV alpha 1 chain)
- LOC100506051
- CH25H (cholesterol 25-hydroxylase)
- MIA2 (MIA SH3 domain ER export factor 2)
- TNFSF11 (TNF superfamily member 11)
- FHAD1 (forkhead associated phosphopeptide binding domain 1)
- KCNK17 (potassium two pore domain channel subfamily K member 17)
- HNF4G (hepatocyte nuclear factor 4 gamma)
- XIRP2 (xin actin binding repeat containing 2)
- KLRC4 (killer cell lectin like receptor C4)
- CRTAM (cytotoxic and regulatory T cell molecule)
- OBP2A (odorant binding protein 2A)
- AWAT1 (acyl-CoA wax alcohol acyltransferase 1)
- DNAH5 (dynein axonemal heavy chain 5)
- COL23A1 (collagen type XXIII alpha 1 chain)
- DUSP13B (dual specificity phosphatase 13B)
- VMA21 (vacuolar ATPase assembly factor VMA21)
- SERPINB3 (serpin family B member 3)
- UBD (ubiquitin like modifier D)
- LIPG (lipase G, endothelial type)
- IFI44L (interferon induced protein 44 like)
- RBMX2 (RNA binding motif protein X-linked 2)
- KLHDC7B (kelch domain containing 7B)
- CFB (complement factor B)
- NDUFB9 (NADH:ubiquinone oxidoreductase subunit B9)
- PLA1A (phospholipase A1 member A)
- IL31RA (interleukin 31 receptor A)
- SPIDR (scaffold protein involved in DNA repair)
- SEMA3E (semaphorin 3E)
- GBP5 (guanylate binding protein 5)
- STGC3
- PAEP (progestagen associated endometrial protein)
- BIRC7 (baculoviral IAP repeat containing 7)
- HTR2C (5-hydroxytryptamine receptor 2C)
- PRKDC (protein kinase, DNA-activated, catalytic subunit)
- VNN1 (vanin 1)
- ZFAND1 (zinc finger AN1-type containing 1)
- IMPA1 (inositol monophosphatase 1)
- SLC28A2 (solute carrier family 28 member 2)
- PCMTD1 (protein-L-isoaspartate (D-aspartate) O-methyltransferase domain containing 1)
- WASHC5 (WASH complex subunit 5)
- TRPM6 (transient receptor potential cation channel subfamily M member 6)
- MSC (musculin)
- LOC283143
- LINC00173 (long independently transcribed non-coding RNA 173)
- SPX (spexin hormone)
- RRAD (RRAD, Ras related glycolysis inhibitor and calcium channel regulator)
- LOC283867
- IGFBP1 (insulin like growth factor binding protein 1)
- TFF2 (trefoil factor 2)
- MROCKI (MARCKS cis regulating lncRNA promoter of cytokines and inflammation)
- MMGT1 (membrane magnesium transporter 1)
- SNCG (synuclein gamma)
- TAS2R4 (taste 2 receptor member 4)
- CCDC102B (coiled-coil domain containing 102B)
- LOC100130691
- CD99L2 (CD99 molecule like 2)
- RNF139 (ring finger protein 139)
- MTHFSD (methenyltetrahydrofolate synthetase domain containing)
- MTMR11 (myotubularin related protein 11)
- LSAMP-AS1 (LSAMP antisense RNA 1)
- TM4SF5 (transmembrane 4 L six family member 5)
- LBP (lipopolysaccharide binding protein)
- IGDCC4 (immunoglobulin superfamily DCC subclass member 4)
- EDA2R (ectodysplasin A2 receptor)
- LOC643529
- CYP27C1 (cytochrome P450 family 27 subfamily C member 1)
- ATP1A2 (ATPase Na+/K+ transporting subunit alpha 2)
- HBE1 (hemoglobin subunit epsilon 1)
- SDR16C5 (short chain dehydrogenase/reductase family 16C member 5)
- NSMCE2 (NSE2 SUMO ligase component of SMC5/6 complex)
- CCL5 (C-C motif chemokine ligand 5)
- HYAL4 (hyaluronidase 4)
- H6PD (hexose-6-phosphate dehydrogenase/glucose 1-dehydrogenase)
- MECP2 (methyl-CpG binding protein 2)
- CST4 (cystatin S)
- LOC100128590
- CNTN3 (contactin 3)
- TAS2R5 (taste 2 receptor member 5)
- INSC (INSC spindle orientation adaptor protein)
- FBXL13 (F-box and leucine rich repeat protein 13)
- LRRN1 (leucine rich repeat neuronal 1)
- MSR1 (macrophage scavenger receptor 1)
- MTSS1 (MTSS I-BAR domain containing 1)
- BTBD8 (BTB domain containing 8)
- A1CF (APOBEC1 complementation factor)
- SLC6A12 (solute carrier family 6 member 12)
- SERPINB4 (serpin family B member 4)

Gene list: BHT101 THYROID
